Vaccinia virus L-IPV: curated Gene Ontology annotations
Source: UniProt-GOA
Evidence codes: IPI physical interaction; ISS sequence or structural similarity

extracellular region (cellular component, GO:0005576)
- OPG019 (Pro-vaccinia growth factor): located in, ISS

host cell cytoplasm (cellular component, GO:0030430)
- OPG079 (Truncated protein OPG079): located in, ISS
- OPG045 (Apoptosis regulator OPG045): located in, ISS

host cell endoplasmic reticulum (cellular component, GO:0044165)
- OPG054 (Serine/threonine-protein kinase 2): located in, ISS

host cell endoplasmic reticulum membrane (cellular component, GO:0044167)
- OPG057 (Envelope phospholipase OPG057): located in, ISS

host cell endoplasmic reticulum-Golgi intermediate compartment (cellular component, GO:0044172)
- OPG054: located in, ISS

host cell endosome (cellular component, GO:0044174)
- OPG056 (Protein OPG056): located in, ISS

host cell membrane (cellular component, GO:0033644)
- OPG019: located in, ISS

host cell mitochondrial outer membrane (cellular component, GO:0044193)
- OPG045: located in, ISS

host cell plasma membrane (cellular component, GO:0020002)
- OPG049 (Protein OPG049): located in, ISS

viral membrane (cellular component, GO:0036338)
- OPG057: located in, ISS

virion membrane (cellular component, GO:0055036)
- OPG056: located in, ISS
- OPG053 (EFC-associated protein OPG053): located in, ISS
- OPG108 (Envelope protein H3): located in, ISS
- OPG057: located in, ISS
- OPG078 (Protein OPG078): located in, ISS

D-type glycerophospholipase activity (molecular function, GO:0004630)
- OPG057: enables, ISS

dUTP diphosphatase activity (molecular function, GO:0004170)
- OPG046 (Deoxyuridine 5'-triphosphate nucleotidohydrolase): enables, ISS

protein binding (molecular function, GO:0005515)
- OPG045: enables, IPI with UniProtKB:O43521 PMID:17074758; enables, IPI with UniProtKB:O43521 PMID:18551131
